Organism: Homo sapiens
Source: Enrichr library Rummagene transcription factors
Set type: gene sets mined from supplementary tables of open-access papers
Resource: https://rummagene.com/

Genes (337):
ALX1, ALX3, ALX4, AR, ARID3A, ARID3B, ARID5A, ARNT, ARX, ATF3, ATF7, BARHL1, BARHL2, BARX1, BCL6B, BHLHE23, BHLHE40, BORCS8-MEF2B, BSX, CDX1, CEBPA, CEBPB, CEBPE, CEBPG, CREB5,
CREM, CRX, CUX1, CUX2, DBP, DLX1, DLX2, DLX3, DLX4, DLX6, DMBX1, DMRT3, E2F2, E2F3, ELF3, ELF5, EMX1, EMX2, EN1, EN2, EOMES, ESR1, ESR2, ESRRA, ESRRB,
ESRRG, ESX1, EVX1, EVX2, FEV, FIGLA, FOS, FOSL1, FOSL2, FOXA1, FOXA2, FOXB1, FOXC1, FOXC2, FOXD1, FOXD2, FOXD3, FOXF2, FOXG1, FOXH1, FOXI1, FOXJ2, FOXJ3, FOXK1, FOXL1,
FOXO1, FOXO3, FOXO4, FOXO6, FOXP1, FOXP2, FOXP3, FOXQ1, GATA1, GATA2, GATA3, GATA4, GATA5, GBX1, GBX2, GCM2, GFI1, GFI1B, GMEB2, GRHL1, GSC, GSC2, GSX1, GSX2, HES2,
HESX1, HIC1, HIC2, HLF, HLTF, HMBOX1, HMX1, HMX2, HMX3, HNF1A, HNF1B, HNF4A, HNF4G, HOXA10, HOXA11, HOXA13, HOXA2, HOXA5, HOXA9, HOXB13, HOXB2, HOXB3, HOXB5, HOXC10, HOXC11,
HOXC12, HOXC13, HOXC9, HOXD11, HOXD12, HOXD13, HOXD3, HOXD8, HOXD9, ID2, ID4, IRF1, IRF2, IRF7, ISL2, ISX, JDP2, JUN, JUNB, JUND, KLF1, KLF12, KLF13, KLF14, KLF16,
KLF4, KLF5, LBX1, LBX2, LEF1, LHX2, LHX3, LHX4, LHX6, LHX8, LHX9, LIN54, LMX1A, LMX1B, MAFB, MAFF, MAFG, MAFK, MECOM, MEF2A, MEF2B, MEF2C, MEF2D, MEIS1, MEIS2,
MEIS3, MEIS3P1, MEIS3P2, MEOX1, MEOX2, MGA, MIXL1, MLX, MLXIP, MLXIPL, MNT, MNX1, MSC, MSX1, MSX2, MTF1, MYB, MYBL1, MYBL2, MYF6, NFAT5, NFATC2, NFATC3, NFE2, NFE2L2,
NFIA, NFIL3, NFYA, NFYB, NKX2-5, NKX3-1, NKX3-2, NKX6-1, NKX6-2, NOBOX, NOTO, NPAS2, NR2C2, NR2E1, NR2E3, NR2F1, NR2F6, NR3C1, NR3C2, NR4A2, NR5A2, NRL, ONECUT1, ONECUT2, ONECUT3,
OTX1, OTX2, PAX2, PAX3, PAX4, PAX6, PAX7, PBX1, PDX1, PHOX2A, PHOX2B, PITX1, PITX3, PKNOX1, PKNOX2, POU1F1, POU2F1, POU2F2, POU2F3, POU3F1, POU3F2, POU3F3, POU3F4, POU4F1, POU4F2,
POU4F3, POU5F1, POU5F1B, POU6F1, POU6F2, PPARG, PRDM1, PROP1, PRRX1, PRRX2, RARA, RARB, RARG, RAX, RFX2, RFX3, RFX4, RFX5, RHOXF1, RORA, RREB1, RUNX1, RXRA, RXRB, RXRG,
SCRT1, SCRT2, SHOX2, SIX3, SNAI2, SOX1, SOX10, SOX11, SOX17, SOX2, SOX21, SOX3, SOX4, SOX5, SOX6, SOX8, SOX9, SP1, SP3, SP4, SP8, SPIC, SPZ1, SREBF1, SREBF2,
SRF, SRY, STAT6, TBP, TBR1, TBX1, TBX15, TBX19, TBX2, TBX20, TBX21, TBX4, TBX5, TBXT, TCF3, TCF4, TCF7, TCF7L2, TEAD1, TEAD3, TEAD4, TEF, TFCP2, TGIF1, TGIF2,
UNCX, USF1, USF2, VAX1, VAX2, VDR, VSX1, VSX2, YY1, ZEB1, ZNF143, ZNF410

Gene set: PMC5052795-ncomms12983-s4.xlsx-cdx2 Coexpression correlation-Supplementary Data 3 CDX2 Candidate Binding Partners Using PScanChIP And Their Expression Correlations With CDX2 Expression CDX2
Study: PMC5052795
